Organism: Gallus gallus
Source: Gene Ontology annotations
Aspect: biological process
Evidence codes: IEA electronic annotation

Genes annotated directly (1):
- CD47 (CD47 molecule): involved in, IEA

Further genes annotated to more specific terms (13):
- C1orf106 (C1orf106 homolog)
- CD28 (CD28 molecule)
- DLL1 (delta like canonical Notch ligand 1)
- HSPD1 (heat shock protein family D (Hsp60) member 1)
- IL12B (interleukin 12B)
- IRF4 (interferon regulatory factor 4)
- PIBF1 (progesterone immunomodulatory binding factor 1)
- PRKCZ (protein kinase C zeta)
- RBM47 (RNA binding motif protein 47)
- STAT3 (signal transducer and activator of transcription 3)
- THBS1 (thrombospondin 1)
- TLR4 (toll like receptor 4)
- TNFRSF21 (TNF receptor superfamily member 21)

GO term: regulation of interleukin-10 production
Any process that modulates the frequency, rate, or extent of interleukin-10 production.
Identifier: GO:0032653
Synonyms: regulation of IL-10 production
Parent terms: is a regulation of cytokine production
Regulates: regulates interleukin-10 production
Child terms with annotated genes: negative regulation of interleukin-10 production (4); positive regulation of interleukin-10 production (10)
